Compounds and their targets, Probes & Drugs
Organism: Homo sapiens

PD218876: ILVC (biochemical pActivity 4.02)
PD217748: IMA1 (biochemical pActivity 4.13)
PD218255: IMA1 (biochemical pActivity 4.14); ABCC1 (cellular pActivity 4.8)
PD218123: IMA1 (biochemical pActivity 4.19)
PD218980: IMA1 (biochemical pActivity 4.23)
Ganoderlactone D: IMA1 (biochemical pActivity 4.38)
WAY-633220: IMPA1 (biochemical pActivity 4.45)
WAY-646995: IMPA1 (biochemical pActivity 4.45); GAA (biochemical pActivity 4.25)
PD226701: IMPA1 (biochemical pActivity 4.45); POLB (biochemical pActivity 6.85)
WAY-353857: IMPA1 (biochemical pActivity 4.5)
WAY-305774: IMPA1 (biochemical pActivity 4.5)
PD231166: IMPA1 (biochemical pActivity 4.5)
WAY-321259: IMPA1 (biochemical pActivity 4.5); HPGD (biochemical pActivity 4.5)
WAY-384623: IMPA1 (biochemical pActivity 4.55); KMT2A (biochemical pActivity 5.05); MEN1 (biochemical pActivity 5.05)
PD230271: IMPA1 (biochemical pActivity 4.55); RORC (biochemical pActivity 4.85); KMT2A (biochemical pActivity 4.15)
WAY-389300: IMPA1 (biochemical pActivity 4.6); LMNA (biochemical pActivity 4.45); ALDH1A1 (biochemical pActivity 4.65)
WAY-628635: IMPA1 (biochemical pActivity 4.8)
WAY-320552: IMPA1 (biochemical pActivity 4.8); ALDH1A1 (biochemical pActivity 4.4)
WAY-277237: IMPA1 (biochemical pActivity 4.8); ALDH1A1 (biochemical pActivity 4.6)
WAY-623781: IMPA1 (biochemical pActivity 4.85); SMN1 (biochemical pActivity 5.6)
PD228012: IMPA1 (biochemical pActivity 4.88)
WAY-321439: IMPA1 (biochemical pActivity 4.95)
WAY-327445: IMPA1 (biochemical pActivity 4.95)
PD179707: IMPA1 (biochemical pActivity 4.95); KDM4E (biochemical pActivity 4.45); PTGDR2 (cellular pActivity 6.06)
WAY-642559: IMPA1 (biochemical pActivity 5.0)
Benzyl acetate: IMPA1 (biochemical pActivity 5.2); ALDH1A1 (biochemical pActivity 4.7)
PD225931: IMPA1 (biochemical pActivity 5.2); TP53 (biochemical pActivity 4.6)
PD229935: IMPA1 (biochemical pActivity 5.25); MAPT (biochemical pActivity 4.57); POLB (biochemical pActivity 6.85)
N-Propanoyltryptamine: IMPA1 (biochemical pActivity 5.25); TGR (biochemical pActivity 4.6)
PD226248: IMPA1 (biochemical pActivity 5.35); SMN1 (biochemical pActivity 7.6)
WAY-309507: IMPA1 (biochemical pActivity 5.4)
PD227946: IMPA1 (biochemical pActivity 5.4)
PD231136: IMPA1 (biochemical pActivity 5.4)
WAY-643422: IMPA1 (biochemical pActivity 5.4); AMPC (biochemical pActivity 6.2)
WAY-331928: IMPA1 (biochemical pActivity 5.4); LMNA (biochemical pActivity 5.0)
PD225921: IMPA1 (biochemical pActivity 5.45)
PD228762: IMPA1 (biochemical pActivity 5.45)
WAY-334318: IMPA1 (biochemical pActivity 5.5)
WAY-624673: IMPA1 (biochemical pActivity 5.6)
PD004825: IMPA1 (biochemical pActivity 5.6); F2 (inhibitor)
